positive regulation of gastrulation
Homo sapiens, Gene Ontology annotations

Any process that activates or increases the frequency, rate or extent of gastrulation.

Identifier: GO:2000543
Parent terms: is a regulation of gastrulation; is a positive regulation of embryonic development
Regulates: positively regulates gastrulation
Aspect: biological process
Evidence codes: IEA electronic annotation; IMP mutant phenotype; ISS sequence or structural similarity

Genes annotated directly (3):
- OSR1 (odd-skipped related transcription factor 1): involved in, IMP PMID:21281489
- LHX1 (LIM homeobox 1): involved in, ISS; IEA
- TENM4 (teneurin transmembrane protein 4): involved in, ISS; IEA

Genes annotated directly: involved in, ISS (4):
FOXA2, OTX2, RACK1, SCX
